# GOBP_REGULATION_OF_CHOLESTEROL_BIOSYNTHETIC_PROCESS

Organism: Mus musculus
Source: MSigDB 2026.2.Mm, GO biological process

regulation of cholesterol biosynthetic process

Members (35):
- Apob (apolipoprotein B)
- Akt1 (Akt serine/threonine kinase 1)
- Srebf2 (sterol regulatory element binding factor 2)
- Paqr3 (progestin and adipoQ receptor family member III)
- Srebf1 (sterol regulatory element binding transcription factor 1)
- Gnai1 (G protein subunit alpha i1)
- Kpnb1 (karyopherin subunit beta 1)
- Fdps (farnesyl diphosphate synthetase)
- Abcg1 (ATP binding cassette subfamily G member 1)
- Prkaca (protein kinase, cAMP dependent, catalytic, alpha)
- Lpcat3 (lysophosphatidylcholine acyltransferase 3)
- Insig2 (insulin induced gene 2)
- Mapk1 (mitogen-activated protein kinase 1)
- Cyp7a1 (cytochrome P450, family 7, subfamily a, polypeptide 1)
- Abcg4 (ATP binding cassette subfamily G member 4)
- Mbtps1 (membrane-bound transcription factor peptidase, site 1)
- Marchf6 (membrane associated ring-CH-type finger 6)
- Sec14l2 (SEC14-like lipid binding 2)
- Scp2 (sterol carrier protein 2, liver)
- Idi2 (isopentenyl-diphosphate delta isomerase 2)
- Aqp8 (aquaporin 8)
- Pck1 (phosphoenolpyruvate carboxykinase 1, cytosolic)
- Erlin1 (ER lipid raft associated 1)
- Npy1r (neuropeptide Y receptor Y1)
- Insig1 (insulin induced gene 1)
- Scap (SREBF chaperone)
- Mbtps2 (membrane-bound transcription factor peptidase, site 2)
- Erlin2 (ER lipid raft associated 2)
- Chlsn (cholesin)
- Dhcr7 (7-dehydrocholesterol reductase)
- Qki (quaking, KH domain containing RNA binding)
- Apoe (apolipoprotein E)
- Gpr146 (G protein-coupled receptor 146)
- Pex2 (peroxisomal biogenesis factor 2)
- Fgf1 (fibroblast growth factor 1)

Exact source: GO:0045540
